sulfuric ester hydrolase activity
Xenopus laevis, Gene Ontology annotations

Catalysis of the reaction: RSO-R' + H2O = RSOOH + R'H. This reaction is the hydrolysis of a sulfuric ester bond, an ester formed from sulfuric acid, O=SO(OH)2.

Identifier: GO:0008484
Synonyms: sulfatase activity; sulphuric ester hydrolase activity
Parent terms: is a hydrolase activity, acting on ester bonds
Child terms with annotated genes: arylsulfatase activity (6); cerebroside-sulfatase activity (2); iduronate-2-sulfatase activity (1); N-acetylglucosamine-6-sulfatase activity (6); glucuronate-2-sulfatase activity (1); N-sulfoglucosamine-3-sulfatase activity (1); N-acetylgalactosamine-6-sulfatase activity (1)
Aspect: molecular function
Evidence codes: IEA electronic annotation

Genes annotated directly: enables, IEA (8):
- arsb.L (arylsulfatase B L homeolog)
- arsi.S (arylsulfatase family member I S homeolog)
- arsj.L (arylsulfatase family member J L homeolog)
- arsj.S (arylsulfatase family member J S homeolog)
- sulf1.L (sulfatase 1 L homeolog)
- sulf1.S (sulfatase 1 S homeolog)
- sulf2.L (sulfatase 2 L homeolog)
- sulf2.S (sulfatase 2 S homeolog)

Further genes annotated to more specific terms (8):
arsa.S, arsa.2.L, gns.L, arsg.L, arsk.L, ids.L, gns.S, galns.L
